microRNA set: protein phosphatase activator activity (GO:0072542)
Species: Mus musculus
Database: miEAA, GO Annotations indirect mature

microRNAs (11):
mmu-miR-190a-5p, mmu-miR-19b-3p, mmu-miR-1a-3p, mmu-miR-297a-5p, mmu-miR-344d-3p, mmu-miR-344e-3p, mmu-miR-3470a, mmu-miR-410-3p, mmu-miR-5101, mmu-miR-669b-5p, mmu-miR-9-5p
